4-hydroxybenzoate biosynthesis
Homo sapiens, Biocyc, Enrichment Map gene sets

Identifier: PWY-5754

Genes (1):
TAT
